# response to statin (GO:0036273)

Organism: Mus musculus
Source: miEAA, GO Annotations indirect mature

microRNAs (2):
mmu-miR-15a-5p, mmu-miR-17-5p
